# GO0017056 structural constituent of nuclear pore

Organism: Mus musculus
Source: miEAA, miRWalk GO mature

microRNAs (4):
- mmu-miR-26a-5p
- mmu-miR-301b-3p
- mmu-miR-451a
- mmu-miR-541-5p
